Organism: Homo sapiens
Source: Harmonizome dataset DisGeNET Gene-Disease Associations
Set type: disease
Association: gene-disease associations curated from genetic association studies
Measurement: genetic association by data aggregation from genome-wide association and other genetic association studies

Genes (32):
- ADA (adenosine deaminase)
- ALB (albumin)
- ALK (ALK receptor tyrosine kinase)
- BAK1 (BCL2 antagonist/killer 1)
- BPI (bactericidal permeability increasing protein)
- BRD4 (bromodomain containing 4)
- CAP1 (cyclase associated actin cytoskeleton regulatory protein 1)
- CEACAM5 (CEA cell adhesion molecule 5)
- CORO7 (coronin 7)
- CRP (C-reactive protein)
- CSF2 (colony stimulating factor 2)
- CSF3 (colony stimulating factor 3)
- CXCL8 (C-X-C motif chemokine ligand 8)
- DNASE1 (deoxyribonuclease 1)
- GPT (glutamic--pyruvic transaminase)
- HACD1 (3-hydroxyacyl-CoA dehydratase 1)
- LCN2 (lipocalin 2)
- LNPEP (leucyl and cystinyl aminopeptidase)
- MIP (major intrinsic protein of lens fiber)
- NFKBIE (NFKB inhibitor epsilon)
- PLAT (plasminogen activator, tissue type)
- SERPINB6 (serpin family B member 6)
- SHH (sonic hedgehog signaling molecule)
- SMC4 (structural maintenance of chromosomes 4)
- SMN1 (survival of motor neuron 1, telomeric)
- SMN2 (survival of motor neuron 2, centromeric)
- SORBS1 (sorbin and SH3 domain containing 1)
- TCF21 (transcription factor 21)
- TMEM131 (transmembrane protein 131)
- UBAC1 (UBA domain containing 1)
- UCN3 (urocortin 3)
- VEGFA (vascular endothelial growth factor A)

Gene list: Empyema
An accumulation of pus, usually in a body cavity (Experimental Factor Ontology, EFO_0003097)
Link: https://www.disgenet.org/browser/0/1/0/C0038539
